Transcription factor: FOXP1 (forkhead box P1)
Species: Homo sapiens
Database: ChEA3, ReMap ChIP-seq library
Content: genes near the strongest ChIP-seq peaks of the factor, merged over experiments

Putative targets (1453):
H2AC7, H2BC7, H3C4, H4C5, H2BC8, H2AC8, MALAT1, H4C4, H2AC14, H2BC14, H3C2, H4C11, H3C6, H3C10, H2AC4, H4C2, H2AC13, H2BC13, H4C12, MT-TK, MT-ATP8, MT-ATP6, MT-CO2, MT-TD, MT-TS1,
MT-CO3, MT-TG, MT-ND3, MT-CO1, MT-TY, MT-TC, MT-TR, MT-TN, MT-ND4L, MT-TA, MT-TW, MT-ND4, MT-ND2, MT-TM, MT-TQ, MT-TI, H4C1, MT-TH, FOXP1-IT1, MT-TS2, MT-TL2, MT-ND5, MT-ND1, WDR74, RNU2-2,
MT-TL1, H2BC15, H2AC15, H3C1, MT-RNR2, H2BC3, MT-TV, FOXP1, MT-ND6, MT-TE, MT-CYB, MT-RNR1, SNORD22, MT-TF, H3C3, SNORD30, H1-3, SNORD28, SNORD27, SNORD26, ADAMTSL4-AS1, MT-TT, SNORD25, MT-TP, SNHG1,
SLC3A2, RNU6-487P, BTG2, BTG2-DT, RN7SL600P, ZFP36L1, H1-1, STX5, H4C9, RN7SL473P, ZNF608, H2BC12, H2AC11, H2AC12, MCL1, H2BC11, MIR3143, H4C6, H3C11, H4C13, H1-5, MIR3175, UBC, PHF23, GABARAP,
MIR5188, H3C12, H2AC17, H2AC16, CHD2, H2BC17, U2AF2, ZIC2, H2BC6, PER1, ZIC5, SCYL1, VAMP2, DVL2, TRIM41, MIR4638, ELP5, CCDC106, SNORD118, BMI1, MBNL1, TMPO-AS1, TMEM107, CTDNEP1, TMPO,
FKBP2, H1-2, BCL2, H4C7, BORCS6, RNU7-26P, VEGFB, PTPN6, RNU7-1, HMGN4, DNAJC4, UBE2J1, DLEU2, HOXA9, C12orf57, PPP1R14B, TLCD1, CDKN1B, HOXA10, NEK8, MIR6883, H3C7, TRIM7, TRPT1, RN7SL288P,
H2BC9, BBC3, NUDT22, RN7SL2, SNORD4B, MIR196B, SNORD42A, USP3, CIRBP, COMMD3-BMI1, SNORD4A, MIDN, ZNF581, HOXA10-AS, IRF2BP2, CREB3L4, ZNF580, COMMD3, SLC39A1, ID3, SNORD42B, APOLD1, HOXA11-AS, RPL23A, PLCB3,
MIR21, MIR200CHG, MIR6737, NAB2, HOXA11, MIR200C, RNU6-677P, RAB34, NEMP1, MIR3190, BCL11A, MIR141, LINC01977, SNORD96A, MLLT10, FOXO1, ESYT1, ZC3H10, CBX8, JTB, SNORD95, MBNL1-AS1, SKIDA1, LINC02453, NEAT1,
AP4M1, RPL41, MCM7, HNRNPU, RHOF, KPNB1, HMMR, MIR106B, NUDCD2, LINC01089, CRTC2, MIR93, SETD1B, MIR25, TRAF4, H2BC5, RNU6-450P, LINC01962, ATP5F1D, CBX3, ERCC1, RNU6-118P, MAZ, BAZ2A, HNRNPA2B1,
CIRBP-AS1, SCARNA12, CLDN7, TERF2IP, MIR1284, MIR324, MIR4257, PRRT2, KARS1, H3C8, FOS, FOSB, SNORD59A, LBR, RN7SL3, H2BC10, COPS6, RPL36AL, MGAT2, H1-4, GAPDH, RNY1P13, P4HB, ADM, ATP5F1B,
HJV, SNORA73B, PPM1N, HES1, NEMF, AMPD3, SPAG6, RNU6-1157P, SNORA73A, LINC01353, DBP, SP3, RNU6-927P, PMAIP1, SLC38A2, MIR567, PROCA1, MIR4505, PIGN, MRPL24, MIR6782, RELCH, AFF1, RACK1, PAGR1,
CBARP, CBX4, DLG4, PHB2, PLEKHG2, MIR3652, SNHG3, RCC1, ARHGDIA, EMG1, PSME1, HOXA7, HES7, BCL6, HOXC8, HSP90B1, MIR4530, ADAMTSL4, ZNF784, EMC9, MIR612, AURKB, HMCES, CHASERR, RAB13,
UGCG, WBP1, RTN2, TMEM88, INO80B-WBP1, MIR7703, INO80B, ZNF775, CYB5D1, PRCC, OAZ1, SBF2, JSRP1, HOXC-AS1, ZFP36, UBTF, SLC37A4, FITM1, RNF31, MIR6826, NOP2, FERMT3, SCARNA10, IFFO1, PSME2,
ZNF3, HOXC4, ATN1, ACADVL, NAP1L1, RNU6-142P, MIR3173, MIR425, NDUFAF3, HOXC-AS2, MIR191, TOP2A, NRAS, SETX, ZFP36L2, EPN1, MIR6515, EML2, ALOXE3, DALRD3, MOGS, JUNB, CALR, FAM174C, CNPY4,
LINC01126, PHLDB1, TAF6, HOXC9, PACS1, FIBP, ATXN7L3, SAMD4A, GPR137, SRSF1, CCDC85B, RN7SL215P, ATF4, SF3B1, RPS29, CA11, RAD23A, SLC34A3, CITED2, H4C8, LRR1, VEZF1, RNF224, PA2G4, LINC01220,
TXNIP, TUBB4B, MVP, UBE2E1-AS1, TLE4, COX20, CCDC9, CCN1, HMMR-AS1, HSP90AB1, EML2-AS1, FARSA, MIR1915HG, NR6A1, MIR5684, REPIN1, CLDN6, DNAJC5B, MIR6088, PRDX2, TBL1XR1-AS1, CYSRT1, LINC00554, PRMT1, UBE2E1,
RN7SL836P, UTP3, HOTTIP, MIR196A2, ISG20L2, TNFRSF12A, DDAH1, NXF1, RO60, THOC6, MIR16-2, UCHL5, METTL25B, MIR1915, HCFC1R1, MIR15B, GPR19, RPS27, SCARNA18B, PTCH1, KDM6B, SCARNA11, ARHGEF12, PTMS, SSPN,
HOXC6, DLEU1, WDR6, ID1, HYOU1, IRF3, ZBTB25, MIR3193, MIR1469, CALM2, PBX3, FAM174B, HEXIM1, TLCD5, HOXA3, FAM111A-DT, RPS16, BCL2L12, GCSAM, CTSW, FGFR1OP2, FAM111A, INTS13, SUPT5H, MIR330,
MKNK2, MIR4647, RNF208, SNORA19, FARSA-AS1, RNASEH2A, ZBTB20-AS5, MLF2, MIR548C, SOX12, HOXA13, IFT46, POLR1D, ZBTB1, GADD45B, RPL18, LNX2, DLX1, SPHK2, BHLHE41, SHC1, CKS1B, ARCN1, DLX2, MIR4258,
DLX2-DT, PTMA, HCG11, MBD2, MIR301B, MIR130B, PBRM1, SNORD19, RPS25, KIF2C, KIF22, MRPL53, NIBAN2, WBP4, EZR-AS1, FLAD1, ELF1, ZNHIT2, VASP, ALPK1, RPS19BP1, PRRC2B, MLEC, NRL, TRAPPC4,
MIR1244-1, TIFA, IKZF2, RNU6-520P, H2AC6, SNORD19B, SOX4, FLT3LG, SET, H2BC4, DRAIC, CLDN9, IER2, STX10, MAT2B, LINC00324, LINC01775, RNU6-784P, RPLP1, MIR212, RNU7-18P, SNORD97, RNU5D-1, DLGAP1-AS1, MIR132,
EZR, NPAT, XRCC5, JCHAIN, DCAF11, CNOT12, LINC01806, MARCKS, SNORD37, TMEM123, ATM, RUFY3, EYA3, HOXA6, SNORD69, LEF1-AS1, AP2S1, TM7SF2, SNX17, EIF2B4, KLF6, IMPDH2, HMGA1, ZCCHC7, DNAAF2,
PIH1D1, SNORA37, HSPE1, SDF2L1, PNRC2, RAB30, ALDH16A1, HIC1, RAB30-DT, EFEMP2, SLC35B2, MRPL49, MIR642A, HSPE1-MOB4, SERINC4, GIPR, SURF2, SURF1, PITPNC1, FAU, LEF1, ADAT1, RPL13A, MBLAC1, GASAL1,
IFT80, OLFML2A, RICTOR, SART3, PSMD12, CCNG1, ISCU, ADD3-AS1, EPS15, MIR5088, RTKN, PHLPP1, RASSF3, MYL6B, DLGAP1-AS2, AMIGO2, RNU6-998P, ZNF513, RNASE11, SMC4, PCED1B, TPI1, MDS2, MEF2C-AS2, RNU5A-1,
RHOB, EEF2, MIR4738, FBXL14, VSIG10, SNORD32A, DENND4B, MIR6835, NR2F2-AS1, PEBP1, HYPK, UNK, PCF11, CXXC5-AS1, LMNB2, CSDE1, HOXC-AS3, BAD, C19orf73, PPFIA3, SP8, SNORD36C, GADD45GIP1, KLF3-AS1, HEY2,
SNORD33, MIR1282, MNMIP1, SNORD36A, EEF1A1, POU2F1, MRPL51, FBXO10, SNORD34, CKAP2, SNORD36B, CHD1, POLI, LIN7B, HOXC10, RNA5SP383, PTOV1, GNL3, SNORD35A, PTOV1-AS1, CHD1-DT, ADD3, BMF-AS1, PARP16, KLF3,
CIMIP2A, ANKRD34A, POLR3GL, LAG3, LENEP, MIR4321, FOSL1, CXXC5, RNU6-1088P, RNU6-491P, SNORD24, BAHCC1, NCAPD2, NR1D2, MIR6728, OVCA2, ANKRD40, NKIRAS1, CCT2, RPL15, SIRT4, RNU6-128P, CLECL1, KDM3B, ENO1-AS1,
MIR3913-1, ARHGAP24, CDKN2C, RNU6-790P, ANKRD44, USP34, HNRNPDL, ENOPH1, H3-3B, JUN, TMEM131L, THAP9, ENO1, HERPUD1, GPR84, MIR4749, THAP9-AS1, STK17B, ESRP2, SNORD63B, RNU5B-1, SEC31A, NR2F2, LETM2, SACK1E,
BACH2, FAF1, VPS11, RPL7A, NSD3, LMNA, MEX3A, ATAD5, MIR17HG, MED22, ANKRD44-IT1, SNORD63, ATP5IF1, VPS36, MIR3139, JUN-DT, MIR4714, ELK4, UBE2G1, LRRC23, MIR6773, MIR5695, AMH, AP1S3, IRF9,
RNU6-502P, PLCD3, RN7SL774P, PYGO2, COQ5, GIPC2, CHD7, SSRP1, DNAJB4, FUBP1, MCM3, LIX1L, ARID4B, RNU4-1, ID4, VIM-AS1, MIR4740, BMF, GTF3C2, ANKRD13A, EFNA4, AMFR, RNF10, MYL6, GGPS1,
TM9SF3, ZCCHC3, SNORA31, CHMP2A, MIR1908, MIR17, SYCE2, RNU7-151P, EIF4G2, ELL2, MIR18A, RPS21, ACBD4, CHEK1, PRDM1, NASP, PPP4C, TTC6, MIR19A, CFL1, DENND5B, ITGB8, RNU2-62P, HEXIM2, UBE2M,
UBE2V1, PTOV1-AS2, MIR9-2HG, PHF21A, MRPL4, MZF1-AS1, MIR20A, FOXA1, RNU5F-4P, PTP4A2, TAOK3, CRLF3, MIR19B1, ODAD1, DDX6, TBKBP1, ABALON, MIR92A1, DENND5B-AS1, BCL2L1, VIM, SH3RF1, BICDL2, UQCC6, PRC1-AS1,
TFRC, ARRDC3, RNU4-2, LUC7L3, EMP3, FOXO3, SPCS1, ARRDC3-AS1, MIR4466, OGA, ENO2, TDG, SRRT, DNAJC8, TRIM22, ARGLU1, COMMD1, TOMM5, CCT4, DAPK3, PCM1, EFNA3, EBF1, JARID2-AS1, ZBTB7B,
MDM2, LAMA5, RPS11, ARID1B, PLA2G15, PTGIR, NRSN2, PIM1, FADS1, TNK2-AS1, RNVU1-6, KCNIP2-AS1, LRIG1, LINC02202, UPF2, CARINH, GGCT, ZNF48, RNU7-195P, KCNK4, RN7SL1, RHOH, MIR3188, MIR6807, ZNF503,
WEE1, GLT8D1, ZFHX4-AS1, UBR5-DT, GNG8, NCOA7, CNPPD1, RPL27, ZFHX4, EXOSC2, TNRC18, JUND, MIA3, APEX1, RRM2B, SOD2-OT1, FAT1, NDUFAF7, MSMO1, OSGEP, BIRC2, ID2-AS1, RETREG2, EIF3A, ZNF503-AS2,
CEBPZ, QPCTL, IFT20, PAX5, EFNB2, SNRPD2, PRKDC, MCM4, TNFAIP1, SRSF10, LINC01719, CCDC107, SRSF9, MFSD11, DYNLL1, NRSN2-AS1, STIP1, MIR9-2, E2F2, PPIL2, STPG3, IZUMO4, RAB25, SPAG7, MIR636,
DNTTIP2, HNRNPF, HMBS, CATSPERZ, FBRS, ARID2, SARAF, MIR6514, ACAT2, ESRRA, MYL11, H2AX, P2RX3, MFAP1, RNU5F-1, MARCHF9, OGFOD1, PIP4P1, SNORD35B, MOB3A, JARID2, FAM131A, ACTG1, CDK4, TBC1D10B,
SRSF2, SMIM29, TTC31, COPG1, DICER1-AS1, FANCG, MORC3, IER5, TPT1-AS1, MAT2A, GIT2, TPT1, MAILR, SLC1A5, C20orf96, SNORA81, MIR1248, ARID3A, SUDS3, RDH11, MASTL, SNORA63, DIDO1, SNORA4, NDOR1,
KMT2E-AS1, IDH1, PPP1R13L, KISS1R, TMEM203, KMT2E, EEF1G, CCDC142, PIKFYVE, MGME1, WASL, SNX5, RNU6-304P, TMEM223, GID8, MIR1204, YME1L1, SNORD2, POLR1G, KMO, PVT1, MIR548AA1, LINC01170, RASSF6, SNORA80B,
NUDT21, MIR6864, ARF6, TKFC, RNU6-433P, DICER1, MNT, MUS81, MIR6875, RBM39, TMUB2, UFSP1, OR2B2, ANP32E, LMO4, LINC01004, ID2, MIR6865, TRIM52, TNK2, INKA2-AS1, ISY1, PKN3, LMNB1, BIRC3,
TRIM52-AS1, CBR4, MIR6751, USP5, CDCA3, NHEJ1, ASB16-AS1, ISY1-RAB43, TRIP6, ZC3H4, SAE1, UBA3, LMNB1-DT, TUT1, VCP, TRIO, FBXL18, ST6GALNAC6, EIF4A2, TRIB1, FOXN3-AS1, STAT1, PRKAA1, FTL, ERF,
MYL12A, CNOT9, EFCAB14-AS1, LAMTOR1, IFI35, TBX3, MYLK3, MRPL2, SLC23A3, ATF7IP, TCF4-AS1, RNA5SP324, MDM4, PFN1, SON, ATPAF1, ABL1, METTL23, GART, JMJD6, STPG3-AS1, SNORD58A, SNORD58B, RNU2-17P, IFI44,
NFKBIZ, USP37, TMEM167B, ZNFX1, ZFAS1, TPX2, CDCA7, SNORA20, SNORD12C, ST6GALNAC4, NR4A1, RPL17-C18orf32, RPL17, WDR76, NCAPG, PRC1, MIR3198-2, SNORD58C, PRKAR1A, FRY-AS1, PPP3R1, SLC25A19, SNORD101, OAS2, HTRA4,
DCAF16, WRAP53, TP53, NKTR, SEC22C, RCCD1, ODC1, IFI44L, RPS12, LINC02390, SNORD12B, ENO3, CDK2, RNU6-1281P, PTK7, ALDOA, MIR1539, MAF1, SNORD12, TPRN, MIR6747, C18orf32, SNORA24B, CNBP, IRS2,
MIR6748, ETF1, RPS8, NDUFV2-AS1, SNORD55, CCNL1, SNORA29, NQO2, ANKRD12, LINC01011, ARL6IP5, MYCBP2, TMEM38B, NOL3, HOXA5, CDH24, TRIM28, RN7SL809P, PPP1R27, GLI1, SNORD100, NFKBIE, CYC1, TMEM268, RNY1,
GHET1, STIM2, TBC1D17, SNORD46, CEP95, TCF7L2, PSMD1, PIK3CA, DYNLRB1, SNORA33, RNU6-539P, LAMTOR2, BEND4, CCDC17, MIR5047, NR4A2, C2CD2L, SLC2A4, GRB7, STK4, PIDD1, MYL12B, RPLP2, CIAO2A, NELFB,
PDCD4, STK4-DT, PDCD4-AS1, HDGF, SNX1, RN7SL525P, IDH1-AS1, PIGO, RNY3, ZNF385A, SLC17A7, RN7SL279P, RN7SL390P, CPEB4, KIF11, PLA2G1B, PHLDA1, R3HDM4, SLC39A6, RNY4P17, CCNI, ELP2, ZNF865, PEAK3, ATP5MG,
MIR3064, CCDC18-AS1, CEP192, DR1, TMEM179B, SNORD17, JAG1, SBF2-AS1, ITPRIPL1, SNORA52, DPH1, SNORD66, DDA1, RASSF10, LSG1, RNU6-492P, SNORD38A, LINC01619, SAMD10, MSL1, LINC00184, CUL7, KANSL1L, KLRK1, UBQLN4,
IGF2BP2, SIT1, SNORA70E, GPR183, XBP1, MYC, RN7SL123P, PRPF6, GATC, TRIAP1, COPB1, ANAPC11, FNBP1, MIR150, GSK3A, PM20D2, CNN2, PNKP, SFMBT2, RNU6-952P, CPSF3, CCDC116, CHIT1, STK3, ITGB1BP1,
SALRNA1, ABHD8, STAP1, TCP1, NCAPH, NOA1, AKT1S1, SLBP, BTG1, MRPL18, ABHD14B, ACY1, NR1D1, OSR2, SNORD88C, C19orf48P, ATOX1, HSF4, ARHGAP9, CYP27B1, MIR137HG, EDEM1, SFRP2, JADE2, WNK1,
HDAC2-AS2, HNRNPL, MIR190B, POLR2B, RUVBL1-AS1, RSPH1, TPM3, SNORA57, LRP1, TRMT112, PRDX5, CSKMT, CCDC28B, RNU6-307P, SPSB2, MIS18BP1, DDX5, C11orf98, DNMT1, NIF3L1, PPIL3, S1PR2, CD63, MRPS23, PRR14,
ADAM15, VTI1B, FH, NACA, UQCC3, TTC33, MTA2, CBX2, LINC02240, MEIS2, HOXC5, SCARNA2, ARID1A, SEMA3B-AS1, GRK2, HEPACAM2, REC8, DAND5, SLC37A1, TEX38, RNU2-37P, LEPROTL1, IRAG2, PPP5D1P, PMEL,
LINC01798, PAWR, EEF1AKMT3, MKLN1, MIR6501, TMEM129, RAD51AP1, TACC3, UAP1, LINC-PINT, SEMA3B, C12orf60, WBP11, CDCA7L, NFE2L1, NDUFV1, RNU7-49P, CALM3, NDUFV1-DT, CCDC117, FERRY3, SCAANT1, MCRIP1, CD164, ALYREF,
SYVN1, ABT1, WDR97, RUBCN, DDX20, TRADD, ETFA, TMEM60, DLX6-AS1, DRAM2, LBHD1, NADK, FBXL8, PHTF2, RAB5B, MIF4GD, C19orf67, ZMYND8, MIR548H1, SRSF3, ACP3, PPP1R3D, ERP29, ICMT, ICMT-DT,
PNP, SNORD88A, CEPT1, CDC25C, PAN3, CD24, ABHD14A-ACY1, TMEM116, STPG4, CHD4, METTL1, MATCAP1, BCOR, HNRNPR, ADM5, SF3B2, ACTL10, MIR4322, ABCA7, SHARPIN, THYN1, ELL3, XPO1, PRDX1, PLEC,
RN7SL22P, ACAD8, RNU6-875P, FSCN2, PAN3-AS1, C9orf43, MOB4, CACYBP, C14orf119, ZC3HAV1, ZFAND6, BAX, G3BP1, PNPLA2, GPR18, SNORD88B, HSPA9, CARS2, WNT1, SORL1, GALK1, CASC11, ACBD3-AS1, ISL2, LINC01400,
DLX6, CHD3, SMCHD1, RNU6-1029P, STEAP2-AS1, PBXIP1, POLE3, ZNF512B, CCND3, PCBP4, EBLN3P, VPS72, ZGRF1, LARP7, PCBD2, PDIK1L, FLNA, SERF2, TZMP1, TAF8, NUFIP2, USP16, SPRED2, ING1, EMD,
SIX1, SNORD67, TOPORS, SSBP4, CD72, SAMD1, CALM1, PSMA3, YWHAZ, H2AC21, BOLA1, NAA38, AGAP2, SMARCC2, MRFAP1L1, TBP, C20orf144, ASXL1, LPXN, PPP1CC, RNU6-940P, MIR367, RFC1, HES3, H2AC20,
FIZ1, ACIN1, MARS1
